Organism: Gallus gallus
Source: Gene Ontology annotations
Aspect: biological process
Evidence codes: IBA biological aspect of ancestor; IEA electronic annotation; ISA sequence alignment

Genes annotated directly (2):
- EGR1 (early growth response 1): involved in, ISA PMID:9501495
- IRAK2 (interleukin 1 receptor associated kinase 2): involved in, IBA; IEA

Genes annotated directly: involved in, IEA (11):
- A0A8V0YXK2
- IL1R1 (interleukin 1 receptor type 1)
- IL1RAP (interleukin 1 receptor accessory protein)
- IL1RL2 (interleukin 1 receptor like 2)
- IRAK4 (interleukin 1 receptor associated kinase 4)
- MYD88 (MYD88 innate immune signal transduction adaptor)
- PLCB1 (phospholipase C beta 1)
- RPS6KA5 (ribosomal protein S6 kinase A5)
- TNIP2 (TNFAIP3 interacting protein 2)
- TOLLIP (toll interacting protein)
- TRAF6 (TNF receptor associated factor 6)

GO term: interleukin-1-mediated signaling pathway
The series of molecular signals initiated by interleukin-1 binding to its receptor on the surface of a target cell, and ending with the regulation of a downstream cellular process, e.g. transcription.
Identifier: GO:0070498
Synonyms: IL-1-mediated signaling pathway; interleukin-1-mediated signalling pathway
Parent terms: is a cytokine-mediated signaling pathway; part of cellular response to interleukin-1
